PMC7734287 F8
Homo sapiens, Enrichr library PFOCR Pathways 2023

Study: PMC7734287
Set type: genes read from a pathway figure of a published paper
Resource: https://pfocr.wikipathways.org/

Genes (12):
- FOXQ1 (forkhead box Q1)
- CCL2 (C-C motif chemokine ligand 2)
- EGF (epidermal growth factor)
- ANGPTL4 (angiopoietin like 4)
- TIMP1 (TIMP metallopeptidase inhibitor 1)
- HBEGF (heparin binding EGF like growth factor)
- ANGPT1 (angiopoietin 1)
- TWIST1 (twist family bHLH transcription factor 1)
- PLAUR (plasminogen activator, urokinase receptor)
- TEC (tec protein tyrosine kinase)
- ANGPT2 (angiopoietin 2)
- CCL12
